LINC01883
Homo sapiens, Enrichr library lncHUB lncRNA Co-Expression

Set type: genes whose expression correlates most with the named gene across public RNA-seq samples
Resource: https://amp.pharm.mssm.edu/lnchub/

Genes (100):
- ACTBL2 (actin beta like 2)
- AHCTF1 (AT-hook containing transcription factor 1)
- ARHGAP21 (Rho GTPase activating protein 21)
- ATL2 (atlastin GTPase 2)
- C12orf60 (chromosome 12 open reading frame 60)
- CCDC192 (coiled-coil domain containing 192)
- CCL28 (C-C motif chemokine ligand 28)
- DOCK7 (dedicator of cytokinesis 7)
- DPP10 (dipeptidyl peptidase like 10)
- DSC2 (desmocollin 2)
- ELF5 (E74 like ETS transcription factor 5)
- EN1 (engrailed homeobox 1)
- ENAH (ENAH actin regulator)
- ERCC6 (ERCC excision repair 6, chromatin remodeling factor)
- ETV3 (ETS variant transcription factor 3)
- ETV3L (ETS variant transcription factor 3 like)
- ETV6 (ETS variant transcription factor 6)
- FAM186A (family with sequence similarity 186 member A)
- FBXO32 (F-box protein 32)
- FOXC1 (forkhead box C1)
- FTMT (ferritin mitochondrial)
- FZD7 (frizzled class receptor 7)
- GABRP (gamma-aminobutyric acid type A receptor subunit pi)
- GRHL1 (grainyhead like transcription factor 1)
- IRX1 (iroquois homeobox 1)
- KANK4 (KN motif and ankyrin repeat domains 4)
- KRTAP4-16 (keratin associated protein 4-16)
- LRP6 (LDL receptor related protein 6)
- LRTM3 (leucine rich repeat transmembrane protein 3)
- MAGEB4 (MAGE family member B4)
- MPZL1 (myelin protein zero like 1)
- MTMR12 (myotubularin related protein 12)
- MYBL1 (MYB proto-oncogene like 1)
- NBPF19 (NBPF member 19)
- NEBL (nebulette)
- NFE4 (nuclear factor, erythroid 4)
- NFIB (nuclear factor I B)
- OGFRL1 (opioid growth factor receptor like 1)
- OR11H1 (olfactory receptor family 11 subfamily H member 1)
- OR11H12 (olfactory receptor family 11 subfamily H member 12)
- OR5P2 (olfactory receptor family 5 subfamily P member 2)
- OR6K6 (olfactory receptor family 6 subfamily K member 6)
- OXTR (oxytocin receptor)
- PADI2 (peptidyl arginine deiminase 2)
- PAPSS1 (3'-phosphoadenosine 5'-phosphosulfate synthase 1)
- PIK3C2G (phosphatidylinositol-4-phosphate 3-kinase catalytic subunit type 2 gamma)
- PSME4 (proteasome activator subunit 4)
- PTCHD1 (patched domain containing 1)
- PTPN14 (protein tyrosine phosphatase non-receptor type 14)
- PTPRK (protein tyrosine phosphatase receptor type K)
- RAD51B (RAD51 paralog B)
- ROPN1 (rhophilin associated tail protein 1)
- ROPN1B (rhophilin associated tail protein 1B)
- RSU1 (Ras suppressor protein 1)
- SDR42E1 (short chain dehydrogenase/reductase family 42E, member 1)
- SERTAD4 (SERTA domain containing 4)
- SFRP1 (secreted frizzled related protein 1)
- SFT2D2 (SFT2 domain containing 2)
- SHANK2 (SH3 and multiple ankyrin repeat domains 2)
- SLC5A6 (solute carrier family 5 member 6)
- SOCS5 (suppressor of cytokine signaling 5)
- SPATA31G1 (SPATA31 subfamily G member 1)
- STIM2 (stromal interaction molecule 2)
- STRIP1 (striatin interacting protein 1)
- STRN (striatin)
- TANK (TRAF family member associated NFKB activator)
- TASOR2 (transcription activation suppressor family member 2)
- TBX19 (T-box transcription factor 19)
- TCF7L1 (transcription factor 7 like 1)
- TFAP2C (transcription factor AP-2 gamma)
- TIGD2 (tigger transposable element derived 2)
- TMPRSS12 (transmembrane serine protease 12)
- UBR5 (ubiquitin protein ligase E3 component n-recognin 5)
- USP17L11 (ubiquitin specific peptidase 17 like family member 11)
- USP17L12 (ubiquitin specific peptidase 17 like family member 12)
- USP17L13 (ubiquitin specific peptidase 17 like family member 13)
- USP17L15 (ubiquitin specific peptidase 17 like family member 15)
- USP17L17 (ubiquitin specific peptidase 17 like family member 17)
- USP17L18 (ubiquitin specific peptidase 17 like family member 18)
- USP17L19 (ubiquitin specific peptidase 17 like family member 19)
- USP17L20 (ubiquitin specific peptidase 17 like family member 20)
- USP17L21 (ubiquitin specific peptidase 17 like family member 21)
- USP17L22 (ubiquitin specific peptidase 17 like family member 22)
- USP17L23 (ubiquitin specific peptidase 17 like family member 23)
- USP17L24 (ubiquitin specific peptidase 17 like family member 24)
- USP17L25 (ubiquitin specific peptidase 17 like family member 25)
- USP17L26 (ubiquitin specific peptidase 17 like family member 26)
- USP17L27 (ubiquitin specific peptidase 17 like family member 27)
- USP17L28 (ubiquitin specific peptidase 17 like family member 28)
- USP17L29 (ubiquitin specific peptidase 17 like family member 29)
- USP17L30 (ubiquitin specific peptidase 17 like family member 30)
- USP17L5 (ubiquitin specific peptidase 17 like family member 5)
- VASH2 (vasohibin 2)
- WAC (WW domain containing adaptor with coiled-coil)
- ZCCHC2 (zinc finger CCHC-type containing 2)
- ZNF33A (zinc finger protein 33A)
- ZNF460 (zinc finger protein 460)
- ZNF507 (zinc finger protein 507)
- ZNF644 (zinc finger protein 644)
- ZNF695 (zinc finger protein 695)
